GO term: melatonin receptor activity
Species: Rattus norvegicus
Database: Gene Ontology annotations
Description: Combining with melatonin, N-acetyl-5-methoxytryptamine, to initiate a change in cell activity. Melatonin is a neuroendocrine substance that stimulates the aggregation of melanosomes in melanophores, thus lightening the skin.
Identifier: GO:0008502
Parent terms: is a G protein-coupled receptor activity
Aspect: molecular function
Evidence codes: IBA biological aspect of ancestor; IDA direct assay; IEA electronic annotation; ISO sequence orthology

Genes annotated directly (4):
- Rorb (RAR-related orphan receptor B): enables, IDA PMID:7961794; IBA
- Mtnr1a (melatonin receptor 1A): enables, IEA; ISO
- Gpr50 (G protein-coupled receptor 50): enables, IEA
- Mtnr1b (melatonin receptor 1B): enables, IEA; ISO
